NONHSAG035915
Homo sapiens, miEAA, NPInter precursor

microRNAs (2):
- hsa-mir-194-2
- hsa-mir-196a-2
